Transcription factor: NR1I3 (nuclear receptor subfamily 1 group I member 3)
Species: Homo sapiens
Database: ChEA3 tissue library, prostate
Content: genes co-expressed with the factor in samples of this tissue

Co-expressed genes (300):
MTND4P30, SUN3, RP11-315D16.2, BRICD5, RP11-734E19.1, RP1-296G17.3, RP11-10G12.2, RPL23AP57, SPDYE7P, RPL13AP6, RP11-90O23.1, MGC2752, SHC1P2, FOXH1, CTC-479C5.12, DEGS2, SIX3, RPL21P122, PTGDR2, RP11-290O12.1, GS1-309P15.4, SRPK2P1, RPL5P9, RMND5B, HMGB1P1,
DGCR6, DPP6, RP11-354K4.1, RP11-130L8.3, TBCAP3, PSMD10P2, CTC-484M2.1, ANKRD19P, YWHAEP1, MESD, RP11-345J4.5, RP11-23E10.4, RP4-785G19.2, RSPH9, DND1, PHKG1, AIPL1, RP11-542C16.2, AC008686.1, ST13P2, RP11-692M12.5, FUZ, SLA2, RP11-480O10.2, RP11-983G14.3,
NPM1P4, ZNF257, AC111200.2, RPS8P10, DHRS7B, DNASE2, RP11-434D2.9, AL354828.1, GP1BB, DNAJC17, TEKT3, FAM133DP, SH2D7, MYL10, RP11-48B14.1, GBP1P1, CTD-2090I13.3, LL0XNC01-131B10.2, P2RY11, CSTL1, SLC13A1, THOC2, METRN, RPL12P12, B3GNT4,
RPL12P27, CRLF2, KRTAP5-4, DGAT1, GINS2, SLC49A3, EMILIN3, POLD4, FAM221B, ZNF414, BRD7P2, CTU1, GABBR2, RP11-36C20.1, RPGRIP1, SHCBP1L, RP11-24B13.2, CCDC74BP1, DBIL5P, CCL15, PPP1R27, PPP1R14D, SLC25A48, RPL5P24, GAGE1,
AC091492.2, DLEC1, RAD9A, DALRD3, RPSAP75, RP11-93O17.2, CCDC34, RPL23AP38, SLC60A2P1, RNASEK-C17orf49, ST13P15, SNRNP35, RPL5P12, RPF2, CTC-260F20.3, CABP7, TMEM223, RP11-820K3.2, SLC39A4, CTD-2192J16.22, PIGM, SMDT1, STK16, CHST5, FRG1FP,
HMGN1P38, SUPT4H1, COA8, YBX1P1, RPL12P13, PPM1N, FOXP3, MIEN1, CCDC174, RP5-928E24.4, RP11-113I24.1, LSMEM2, GRK4, NAP1L6P, QTGAL, AD000671.6, NENF, RAB13, MMP24, MMAB, RPL12P42, NPB, ARID3A, HMGB1P5, RP11-356M20.2,
KLLN, PURA, ZNF526, AC009950.1, MIXL1, FIMP1, PRR23C, EIF5B, CD72, RPL13AP3, LYPD4, RP11-691N7.6, TM7SF2, JMJD8, RP11-234N17.1, GPATCH1, LIN7B, ARHGAP19-SLIT1, GGTA2P, AC004953.1, EIF5AL1, C17orf67, ITFG2, ECE2, ALKBH4,
SYT14, POLR1G, CMB9-22P13.1, HMGN1P37, ARL14EP, KCTD19, TTC36, RP11-804M7.1, TIMM50, AC129778.2, HOATZ, ZNF90P3, CIMIP2A, GUSBP5, CWF19L2, ST13P3, COPS6, RP11-701I24.1, BNIP3P1, MNS1, PTGIR, DDX25, FUT2BP, TMEM239, NDUFS6,
ODAPH, TTLL2, GALNT9, TBCAP2, MRGBP, OR8B6P, EIF2S2P2, CTC-454I21.3, SLC4A1APP1, TREX2, CCDC107, AC013474.4, RP11-43P5.1, HMGN1P14, PECR, OR7E14P, FRG1CP, PIPSL, ANKRD16, BAIAP3, MTCO1P25, TYW2, IFT122, FIBP, RP11-54D18.4,
STOML1, RP11-29H23.5, TRAPPC5, RP11-3B12.4, KNOP1P4, ABHD1, HS3ST1, CHIAP2, RP11-628J14.1, FAM110A, CCNB3P1, ZNF771, RPSAP69, GCC1, BCL7A, SRP72P1, MXD3, C1orf35, RPS26, LIPT2, SNRNP48, ANAPC7, SLC5A2, MGMT, PTMAP1,
TRIML2, MPV17L2, TRMT2A, SLC7A9, CENPK, P2RX3, BCDIN3D, ZNF428, ENOX2, RWDD4P2, EFCAB10, GAGE12E, PDILT, MTND2P12, AC009967.3, RSU1P2, FAAP24, B3GAT2, PTRH1, NQO2, TIMM22, FRG1EP, ZG16, ANKRD20A17P, TERB1,
WDR55, PRRG3, GOLGA6L5P, RP11-1081M5.3, C5orf63, FAM78A, RP11-44D5.1, SYT5, RP11-443I9.1, PAICSP1, ALKBH7, GPR85, KRT42P, DNAJB12, HDDC2, MED15P9, CEP104, SIL1, PRMT7, FGF8, FDX2, HTATSF1P1, POLR3K, KB-1027C11.4, ZNF385C
